# establishment or maintenance of transmembrane electrochemical gradient (GO:0010248)

Organism: Homo sapiens
Source: miEAA, GO Annotations indirect mature

microRNAs (114):
hsa-miR-27b-5p, hsa-miR-6787-3p, hsa-miR-92a-1-5p, hsa-miR-365a-3p, hsa-miR-3160-5p, hsa-miR-125a-5p, hsa-miR-4680-5p, hsa-miR-93-3p, hsa-miR-32-5p, hsa-miR-6090, hsa-miR-3679-3p, hsa-miR-6073, hsa-miR-1227-3p, hsa-miR-4453, hsa-miR-3184-5p, hsa-miR-193b-3p, hsa-miR-4746-3p, hsa-miR-4710, hsa-miR-1245b-3p, hsa-miR-4450, hsa-miR-99a-5p, hsa-miR-378j, hsa-miR-20b-3p, hsa-miR-412-3p, hsa-miR-1272,
hsa-miR-340-5p, hsa-miR-367-3p, hsa-miR-504-5p, hsa-miR-4507, hsa-miR-6780a-5p, hsa-miR-3685, hsa-miR-298, hsa-miR-1273h-5p, hsa-miR-8073, hsa-miR-92b-3p, hsa-miR-4999-5p, hsa-miR-148b-3p, hsa-miR-4425, hsa-miR-7-5p, hsa-miR-4742-3p, hsa-miR-5194, hsa-miR-6726-5p, hsa-miR-30a-5p, hsa-miR-122-5p, hsa-let-7b-5p, hsa-miR-3622b-3p, hsa-miR-4308, hsa-miR-192-5p, hsa-miR-423-5p, hsa-miR-6889-3p,
hsa-miR-484, hsa-miR-6765-3p, hsa-miR-26b-5p, hsa-miR-1914-3p, hsa-miR-92a-3p, hsa-miR-3689c, hsa-miR-7157-5p, hsa-miR-6757-3p, hsa-miR-331-3p, hsa-miR-30b-3p, hsa-miR-30d-5p, hsa-miR-214-3p, hsa-miR-4538, hsa-miR-6788-5p, hsa-miR-128-3p, hsa-miR-6734-5p, hsa-miR-941, hsa-miR-155-3p, hsa-miR-1-3p, hsa-miR-148a-3p, hsa-miR-6753-5p, hsa-miR-920, hsa-miR-197-3p, hsa-miR-5591-5p, hsa-miR-3622a-3p,
hsa-miR-4506, hsa-miR-142-3p, hsa-miR-34a-5p, hsa-miR-3689a-3p, hsa-miR-6754-3p, hsa-miR-3689b-3p, hsa-miR-363-3p, hsa-miR-18a-5p, hsa-miR-4300, hsa-miR-15b-5p, hsa-miR-3606-5p, hsa-miR-887-5p, hsa-miR-3940-5p, hsa-miR-125b-5p, hsa-miR-3124-3p, hsa-miR-4310, hsa-miR-361-3p, hsa-miR-23b-3p, hsa-miR-375-3p, hsa-miR-6738-5p, hsa-miR-221-5p, hsa-miR-30c-1-3p, hsa-miR-26a-5p, hsa-miR-1257, hsa-miR-218-5p,
hsa-miR-320a-3p, hsa-miR-3145-5p, hsa-miR-1250-5p, hsa-miR-30c-2-3p, hsa-miR-6779-5p, hsa-miR-196a-5p, hsa-miR-4790-3p, hsa-miR-384, hsa-miR-766-3p, hsa-miR-1911-3p, hsa-miR-6839-5p, hsa-miR-6827-5p, hsa-miR-25-3p, hsa-miR-181a-5p
